# very long chain fatty acid biosynthesis II

Organism: Homo sapiens
Source: Biocyc, Enrichment Map gene sets

Genes (4):
ELOVL7, ELOVL1, HSD17B12, TECR

Identifier: PWY-7036
